Organism: Pseudomonas aeruginosa PAO1
Source: Gene Ontology annotations
Aspect: biological process
Evidence codes: IBA biological aspect of ancestor; IEA electronic annotation; ISS sequence or structural similarity

Genes annotated directly (5):
- PA3659 (succinyldiaminopimelate transaminase): involved in, IEA
- asd (aspartate-semialdehyde dehydrogenase): involved in, IEA; ISS; IBA
- dapA (4-hydroxy-tetrahydrodipicolinate synthase): involved in, IEA
- dapB (4-hydroxy-tetrahydrodipicolinate reductase): involved in, IEA
- PA3116 (aspartate-semialdehyde dehydrogenase): involved in, IBA

Genes annotated directly: involved in, IEA; IBA (4):
- dapF (diaminopimelate epimerase)
- lysA (diaminopimelate decarboxylase)
- lysC (aspartokinase)
- dapE (succinyl-diaminopimelate desuccinylase)

GO term: L-lysine biosynthetic process
The chemical reactions and pathways resulting in the formation of L-lysine, 2,6-diaminohexanoic acid.
Identifier: GO:0009085
Synonyms: lysine anabolism; lysine biosynthesis; lysine formation; lysine synthesis
Parent terms: is a aspartate family amino acid biosynthetic process
